Organism: Gallus gallus
Source: Gene Ontology annotations
Aspect: biological process
Evidence codes: IEA electronic annotation

Genes annotated directly (1):
- CYP11A1 (cytochrome P450 family 11 subfamily A member 1): involved in, IEA

Further genes annotated to more specific terms (17):
- DHRS11 (dehydrogenase/reductase 11)
- CYP24A1 (cytochrome P450 family 24 subfamily A member 1)
- CACNA1H (calcium voltage-gated channel subunit alpha1 H)
- SRD5A2 (steroid 5 alpha-reductase 2)
- CYP19A1 (cytochrome P450 family 19 subfamily A member 1)
- RDH8L2 (retinol dehydrogenase 8 like 2)
- HSD17B7 (hydroxysteroid 17-beta dehydrogenase 7)
- MED1 (mediator complex subunit 1)
- CYP27A1 (cytochrome P450 family 27 subfamily A member 1)
- CYP27C1 (cytochrome P450 family 27 subfamily C member 1)
- HSD17B12 (hydroxysteroid (17-beta) dehydrogenase 12)
- CYP21A1 (cytochrome P450 family 21 subfamily A member 2)
- HSD17B1 (hydroxysteroid 17-beta dehydrogenase 1)
- HSD17B2 (hydroxysteroid 17-beta dehydrogenase 2)
- HSD17B3 (hydroxysteroid 17-beta dehydrogenase 3)
- STAR (steroidogenic acute regulatory protein)
- CYP17A1 (cytochrome P450 family 17 subfamily A member 1)

GO term: steroid hormone biosynthetic process
The chemical reactions and pathways resulting in the formation of any steroid hormone, naturally occurring substances secreted by specialized cells that affects the metabolism or behavior of other cells possessing functional receptors for the hormone.
Identifier: GO:0120178
Parent terms: is a steroid biosynthetic process
Child terms with annotated genes: C21-steroid hormone biosynthetic process (6); androgen biosynthetic process (6); estrogen biosynthetic process (7); glucocorticoid biosynthetic process (8); mineralocorticoid biosynthetic process (1)
